Disease: Birk-Barel syndrome
Species: Drosophila melanogaster
Database: Alliance of Genome Resources disease annotations
Description: A syndrome that is characterized by intellectual disability, hypotonia, hyperactivity and facies, has material basis in heterozygous mutation in the KCNK9 gene on chromosome 8q24.
Identifier: DOID:0050675
Synonyms: BIBARS; Birk-Barel intellectual disability dysmorphism syndrome; Birk-Barel mental retardation dysmorphism syndrome; KCNK9-RELATED CONDITION; mental retardation with hypotonia and facial dysmorphism
Parent terms: is a autosomal dominant disease; is a intellectual disability; is a syndrome; is a Muscle Hypotonia; is a Craniofacial Abnormalities
Evidence codes: IEA electronic annotation

Associated genes (2):
- Task6 (TWIK-related acid-sensitive K[+] channel 6): implicated via orthology, IEA based on KCNK9 (Hsa)
- Task7 (TWIK-related acid-sensitive K[+] channel 7): implicated via orthology, IEA based on KCNK9 (Hsa)
